# decreased interleukin-3 secretion

Organism: Mus musculus
Source: Mouse Genome Informatics, Mammalian Phenotype annotations of single-gene genotypes

reduction in the production or release of a multilineage cell growth factor secreted by lymphocytes, epithelial cells and astrocytes which stimulates clonal proliferation and differentiation of various types of blood and tissue cells

Genes whose perturbation gives this phenotype (3):
- Il4 (interleukin 4): Il4<tm1Kopf>/Il4<tm1Kopf> PMID:8384701
- Mefv (Mediterranean fever): Mefv<tm5.1(MEFV)Chae>/Mefv<tm5.1(MEFV)Chae> PMID:21600797
- Nfatc2ip (nuclear factor of activated T cells, cytoplasmic, calcineurin dependent 2 interacting protein): Nfatc2ip<tm1.1Glm>/Nfatc2ip<tm1.1Glm> PMID:20133688

Identifier: MP:0008697
Synonyms: decreased colony-stimulating factor 2 alpha secretion; decreased eosinophil-mast cell growth-factor secretion; decreased erythrocyte burst-promoting factor secretion; decreased haematopoietin-2 secretion; decreased hematopoietin-2 secretion; decreased IL-3 secretion
Parent terms: is a abnormal interleukin-3 secretion
